decreased protein degradation during cellular response to UV
Schizosaccharomyces pombe, PomBase single-locus phenotype annotations

A cellular process phenotype observed in the vegetative growth phase of the life cycle in which the occurrence of protein degradation is decreased when the cell is exposed to ultraviolet light.

Identifier: FYPO:0005182
Synonyms: decreased protein breakdown during cellular response to UV; decreased protein catabolic process during cellular response to UV; decreased protein catabolism during cellular response to UV; decreased protein degradation during cellular response to ultraviolet light; decreased protein degradation during cellular response to UV during vegetative growth; reduced protein degradation during cellular response to UV
Parent terms: is a decreased protein degradation during vegetative growth

Genes whose perturbation gives this phenotype (5):
- cdt1 (DNA replication licensing factor Cdt1): cdt1-PIP28delta (amino_acid_deletion_and_mutation, Not assayed or wild type, Western blot assay) PMID:21493688; cdt1-PIP28A5 (amino_acid_mutation, Not assayed or wild type, Western blot assay) PMID:21493688; cdt1-PIP28A8-PIP301A10 (amino_acid_mutation, Not assayed or wild type, Western blot assay) PMID:21493688; 2 more
- ddb1 (protein Ddb1): ddb1delta (deletion, Western blot assay) PMID:17039252
- pcn1 (DNA polymerase delta processivity factor): pcn1-3 (amino_acid_mutation, Not assayed or wild type, Western blot assay) PMID:21493688
- rfc1 (DNA replication factor C complex subunit Rfc1): rfc1-44 (amino_acid_insertion, Not assayed or wild type, Western blot assay) PMID:21493688
- cdt2 (WD repeat protein Cdt2): cdt2delta (deletion, Western blot assay) PMID:17039252
